Set: 16760442-SuppTable5-1
Species: Homo sapiens
Database: Harmonizome dataset GeneSigDB Published Gene Signatures
Study: PMID:16760442
Link: http://genesigdb.org/genesigdb/signaturedetail.jsp?signatureId=16760442-SuppTable5-1
Set type: PubMedID
Association: gene-PubMedID associations by PubMedID of publication reporting gene signature
Measurement: association by data aggregation

Genes (32):
BMP7, TFDP2, UCHL1, SMARCA4, ACAT2, SUGCT, WASF1, SOX11, RCBTB1, SLC35E3, BACH2, CSE1L, VPREB1, ID3, RFC3, FHOD3, LZTS1, GPLD1, NASP, PTBP2, PRKAR2B, MME, TERT, SSBP2, ALDH5A1,
PRDM10, LEF1, DLEU1, TCL6, ATP5MJ, TCF3, LHFPL6
